Highly expressed in Satellite cell
Rattus norvegicus, miEAA, Cellular miRNAome Highly expressed mature

microRNAs (10):
rno-miR-21-5p, rno-miR-10b-5p, rno-miR-127-3p, rno-miR-92a-3p, rno-let-7f-5p, rno-miR-99b-5p, rno-miR-100-5p, rno-let-7c-5p, rno-miR-222-3p, rno-miR-22-3p
